Organism: Homo sapiens
Source: Harmonizome dataset Pathway Commons Protein-Protein Interactions
Set type: interacting protein
Association: protein-protein associations from low-throughput or high-throughput protein-protein interaction data
Measurement: association by data aggregation

Genes (37):
ANTXR2, APP, CAMK2B, CD93, CERT1, COLGALT1, COLGALT2, CRTAP, DCN, FBLN1, FBLN2, FN1, FYN, HABP2, HSPG2, ITGAV, ITGB3, KLK6, MATN2, MFAP2, MMP9, NID1, OSM, P3H1, P3H2,
P3H3, PLOD1, PLOD2, PLOD3, PPIB, PTK2, SAA1, SERPINE2, TGFBI, UBC, USH2A, VHL

Set: COL4A3
collagen, type IV, alpha 3 (Goodpasture antigen). Type IV collagen, the major structural component of basement membranes, is a multimeric protein composed of 3 alpha subunits. These subunits are encoded by 6 different genes, alpha 1 through alpha 6, each of which can form a triple helix structure with 2 other subunits to form type IV collagen. This gene encodes alpha 3. In the Goodpasture syndrome, autoantibodies bind to the collagen molecules in the basement membranes of alveoli and glomeruli. The epitopes that elicit these autoantibodies are localized largely to the non-collagenous C-terminal domain of the protein. A specific kinase phosphorylates amino acids in this same C-terminal region and the expression of this kinase is upregulated during pathogenesis. This gene is also linked to an autosomal recessive form of Alport syndrome. The mutations contributing to this syndrome are also located within the exons that encode this C-terminal region. Like the other members of the type IV collagen gene family, this gene is organized in a head-to-head conformation with another type IV collagen gene so that each gene pair shares a common promoter. [provided by RefSeq, Jun 2010] (NCBI Entrez Gene Database, 1285)
Link: http://www.ncbi.nlm.nih.gov/gene/1285
